Organism: Rattus norvegicus
Source: Gene Ontology annotations
Aspect: biological process
Evidence codes: ISO sequence orthology

Genes annotated directly (1):
- Slc22a19 (solute carrier family 22, member 19): involved in, ISO

GO term: sterol transmembrane transport
The process in which a sterol is transported across a membrane. Sterols are steroids with one or more hydroxyl groups and a hydrocarbon side-chain in the molecule.
Identifier: GO:0035382
Synonyms: sterol membrane transport
Parent terms: is a sterol transport; is a transmembrane transport
